CALHM1 (Homo sapiens): relations recorded in curated interaction databases

CALHM1 interacts with APP (IntAct) [PMID 32814053]; ARL6 (BioGRID) [PMID 35844135]; CSNK1D (IntAct) [PMID 32814053]; DICER1 (IntAct) [PMID 21858095].